# Hereditary Angioedema

Organism: Homo sapiens
Source: Harmonizome dataset DisGeNET Gene-Disease Associations
Set type: disease
Association: gene-disease associations curated from genetic association studies
Measurement: genetic association by data aggregation from genome-wide association and other genetic association studies

OMIM mapping confirmed by DO. [SN]. (Human Disease Ontology, DOID_14735)

Genes (7):
C1S, SERPING1, F12, KNG1, SERPINB2, PLG, GRK6

Link: https://www.disgenet.org/browser/0/1/0/C1857728
